# HP_ABNORMAL_RENAL_TUBULAR_RESORPTION

Organism: Homo sapiens
Source: MSigDB 2026.2.Hs, Human Phenotype Ontology

Abnormal renal tubular resorption. An abnormality of renal absorption. [https://orcid.org/0000-0002-0736-9199]

Members (36):
- SLC12A3 (solute carrier family 12 member 3)
- BSND (barttin CLCNK type accessory subunit beta)
- SLC4A4 (solute carrier family 4 member 4)
- CNNM2 (cyclin and CBS domain divalent metal cation transport mediator 2)
- PIGA (phosphatidylinositol glycan anchor biosynthesis class A)
- GALNT3 (polypeptide N-acetylgalactosaminyltransferase 3)
- CEP290 (centrosomal protein 290)
- CLCNKA (chloride voltage-gated channel Ka)
- COA8 (cytochrome c oxidase assembly factor 8)
- OCRL (OCRL inositol polyphosphate-5-phosphatase)
- TACO1 (translational activator of cytochrome c oxidase I)
- CTNS (cystinosin, lysosomal cystine transporter)
- VPS33B (VPS33B late endosome and lysosome associated)
- COX10 (cytochrome c oxidase assembly factor heme A:farnesyltransferase COX10)
- POLRMT (RNA polymerase mitochondrial)
- RRAGD (Ras related GTP binding D)
- IVD (isovaleryl-CoA dehydrogenase)
- BCS1L (BCS1 ubiquinol-cytochrome c reductase complex chaperone)
- FAH (fumarylacetoacetate hydrolase)
- HNF4A (hepatocyte nuclear factor 4 alpha)
- CLCNKB (chloride voltage-gated channel Kb)
- COX15 (cytochrome c oxidase assembly factor COX15)
- SEC61A1 (SEC61 translocon subunit alpha 1)
- MT-TS1 (mitochondrially encoded tRNA serine 1 (UCN))
- COX6B1 (cytochrome c oxidase subunit 6B1)
- VIPAS39 (VPS33B interacting protein, apical-basolateral polarity regulator, spe-39 homolog)
- MT-TN (mitochondrially encoded tRNA asparagine)
- RRM2B (ribonucleotide reductase regulatory TP53 inducible subunit M2B)
- SCO2 (synthesis of cytochrome C oxidase 2)
- GATM (glycine amidinotransferase)
- SCO1 (synthesis of cytochrome C oxidase 1)
- SURF1 (SURF1 cytochrome c oxidase assembly factor)
- FAM20A (FAM20A golgi associated secretory pathway pseudokinase)
- NPHP1 (nephrocystin 1)
- HNF1B (HNF1 homeobox B)
- FASTKD2 (FASTK mitochondrial RNA regulator 2)

Exact source: HP:0011038
